# lymphoid lineage cell migration into thymus

Organism: Mus musculus
Source: Gene Ontology annotations
Aspect: biological process
Evidence codes: IEA electronic annotation; IMP mutant phenotype; ISO sequence orthology; ISS sequence or structural similarity

The movement of a lymphoid lineage cell (also called a lymphoid lineage restricted progenitor cell) into the thymus. Lymphoid lineage cells enter and exit the thymus several times as part of this process.

Genes annotated directly (2):
- Bcl11b (B cell leukemia/lymphoma 11B): involved in, ISS; IEA; ISO
- Foxn1 (forkhead box N1): involved in, IMP PMID:19853842

Identifier: GO:0097535
Synonyms: lymphoid lineage restricted progenitor cell migration into thymus
Parent terms: is a lymphoid lineage cell migration
